# PAL 10 Del iModulon

Organism: Escherichia coli K-12 MG1655
Source: iModulonDB, dataset precise1k
Method: independent component analysis of an RNA expression compendium
Expression variance explained: 0.52%

Member genes:
- frmB (b0355): S-formylglutathione hydrolase FrmB [Function unknown]
- frmA (b0356): S-(hydroxymethyl)glutathione dehydrogenase [Energy production and conversion]
- frmR (b0357): DNA-binding transcriptional repressor FrmR [Transcription]
- abgR (b1339): putative LysR-type DNA-binding transcriptional regulator AbgR [Transcription]
- smrA (b1340): DNA endonuclease SmrA [Replication, recombination and repair]
- dgcM (b1341): diguanylate cyclase DgcM [Signal transduction mechanisms]
- zntB (b1342): Zn(2(+)):H(+) symporter [Inorganic ion transport and metabolism]
- dbpA (b1343): ATP-dependent RNA helicase DbpA [Nucleotide transport and metabolism]
- ttcA (b1344): tRNA cytosine(32) 2-sulfurtransferase TtcA [Translation, ribosomal structure and biogenesis]
- intR (b1345): Rac prophage; putative integrase [Replication, recombination and repair]
- recT (b1349): Rac prophage; recombinase, DNA renaturation [Replication, recombination and repair]
- racR (b1356): Rac prophage; DNA-binding transcriptional repressor RacR [Transcription]
- ydaS (b1357): Rac prophage; toxin YdaS [Function unknown]
- ydaW (b1361): Rac prophage; putative uncharacterized protein YdaW [Transcription]
- ynaA (b1368): Rac prophage; putative prophage tail length tape measure domain-containing protein YnaA [Cell cycle control, cell division, chromosome partitioning]
- uspF (b1376): nucleotide binding filament protein [Signal transduction mechanisms]
- ydbK (b1378): putative pyruvate-flavodoxin oxidoreductase [Energy production and conversion]
- hslJ (b1379): lipoprotein implicated in Novobiocin resistance [Post-translational modification, protein turnover,and chaperones]
- ldhA (b1380): D-lactate dehydrogenase [Energy production and conversion]
- ydbH (b1381): PF11739 family protein YdbH [Function unknown]
- ynbE (b1382): lipoprotein YnbE [Function unknown]
- ydbL (b1383): DUF1318 domain-containing protein YdbL [Function unknown]
- feaR (b1384): DNA-binding transcriptional activator FeaR [Transcription]
- feaB (b1385): phenylacetaldehyde dehydrogenase [Energy production and conversion]
- tynA (b1386): copper-containing amine oxidase [Secondary metabolites biosynthesis, transport, and catabolism]
- paaI (b1396): phenylacetyl-CoA thioesterase [Secondary metabolites biosynthesis, transport, and catabolism]
- paaJ (b1397): beta-ketoadipyl-CoA thiolase [Lipid transport and metabolism]
- paaK (b1398): phenylacetate-CoA ligase [Coenzyme transport and metabolism]
- paaX (b1399): DNA-binding transcriptional repressor PaaX [Transcription]
- paaY (b1400): 2-hydroxycyclohepta-1,4,6-triene-1-carboxyl-CoA thioesterase [Function unknown]
- pdxI (b1406): pyridoxine 4-dehydrogenase [Energy production and conversion]
- ydbD (b1407): DUF2773 domain-containing protein YdbD [Function unknown]
- ynbC (b1410): hydrolase/methyltransferase domain-containing protein YnbC [Lipid transport and metabolism]
- ynbD (b1411): putative phosphatase [Lipid transport and metabolism]
- azoR (b1412): FMN dependent NADH:quinone oxidoreductase [Lipid transport and metabolism]
- hrpA (b1413): ATP-dependent RNA helicase HrpA [Replication, recombination and repair]
- ydcF (b1414): DUF218 domain-containing protein YdcF [Function unknown]
- aldA (b1415): aldehyde dehydrogenase A [Energy production and conversion]
- cybB (b1418): cytochrome b561 [Energy production and conversion]
- ydcA (b1419): protein YdcA
- mokB (b1420): putative regulatory protein MokB
- ydcI (b1422): putative DNA-binding transcriptional repressor YdcI [Transcription]
- ydcJ (b1423): DUF1338 domain-containing protein YdcJ [Function unknown]
- opgD (b1424): glucan biosynthesis protein D [Inorganic ion transport and metabolism]
- ydcH (b1426): protein YdcH [Function unknown]
- rimL (b1427): ribosomal-protein-L12-serine acetyltransferase [Translation, ribosomal structure and biogenesis]
- ydcK (b1428): putative enzyme YdcK [Function unknown]
- tehA (b1429): tellurite resistance protein [Inorganic ion transport and metabolism]
- tehB (b1430): tellurite methyltransferase [Secondary metabolites biosynthesis, transport, and catabolism]
- ydcL (b1431): DUF3313 domain-containing lipoprotein YdcL [Cell wall/membrane/envelope biogenesis]
- insQ (b1432): putative insertion element transposase InsQ [Replication, recombination and repair]
- ydcO (b1433): putative transport protein YdcO [Secondary metabolites biosynthesis, transport, and catabolism]
- sutR (b1434): DNA-binding transcriptional dual regulator SutR [Transcription]
- rlhA (b1435): 23S rRNA 5-hydroxycytidine C2501 synthase [Post-translational modification, protein turnover,and chaperones]
- yncJ (b1436): protein YncJ [Function unknown]
- hicB (b1438): antitoxin of the HicA-HicB toxin-antitoxin system [Transcription]
- ydcR (b1439): fused putative DNA-binding transcriptional regulator/putative aminotransferase YdcR [Transcription]
- ydcS (b1440): putative ABC transporter periplasmic binding protein/polyhydroxybutyrate synthase [Inorganic ion transport and metabolism]
- ydcT (b1441): putative ABC transporter ATP-binding protein YdcT [Inorganic ion transport and metabolism]
- ydcU (b1442): putative ABC transporter membrane subunit YdcU [Inorganic ion transport and metabolism]
- ydcV (b1443): putative ABC transporter membrane subunit YdcV [Inorganic ion transport and metabolism]
- patD (b1444): gamma-aminobutyraldehyde dehydrogenase [Energy production and conversion]
- ortT (b1445): orphan toxin OrtT [Function unknown]
- ydcY (b1446): DUF2526 domain-containing protein YdcY [Function unknown]
- ydcZ (b1447): putative inner membrane protein [Function unknown]
- mnaT (b1448): L-amino acid N-acyltransferase [Cell wall/membrane/envelope biogenesis]
- curA (b1449): NADPH-dependent curcumin/dihydrocurcumin reductase [Function unknown]
- mcbR (b1450): DNA-binding transcriptional dual regulator McbR [Transcription]
- yncD (b1451): putative TonB-dependent outer membrane receptor [Inorganic ion transport and metabolism]
- yncE (b1452): PQQ-like domain-containing protein YncE [Function unknown]
- ansP (b1453): L-asparagine transporter [Amino acid transport and metabolism]
- yncG (b1454): putative glutathione S-transferase YncG [Post-translational modification, protein turnover,and chaperones]
- pptA (b1461): putative 4-oxalocrotonate tautomerase (4-OT) [Function unknown]
- yddH (b1462): flavin reductase-like protein YddH [Function unknown]
- nhoA (b1463): arylamine N-acetyltransferase [Secondary metabolites biosynthesis, transport, and catabolism]
- yddE (b1464): PF02567 family protein YddE [Function unknown]
- yddG (b1473): aromatic amino acid exporter [Amino acid transport and metabolism]
- fdnI (b1476): formate dehydrogenase N subunit gamma [Energy production and conversion]
- yddM (b1477): putative DNA-binding transcriptional regulator YddM [Transcription]
- adhP (b1478): ethanol dehydrogenase/alcohol dehydrogenase [Energy production and conversion]
- maeA (b1479): malate dehydrogenase, NAD-requiring [Energy production and conversion]
- sra (b1480): 30S ribosomal subunit protein S22 [Translation, ribosomal structure and biogenesis]
- osmC (b1482): osmotically inducible peroxiredoxin [Post-translational modification, protein turnover,and chaperones]
- ddpF (b1483): putative D,D-dipeptide ABC transporter ATP-binding subunit DdpF [Inorganic ion transport and metabolism]
- ddpD (b1484): putative D,D-dipeptide ABC transporter ATP-binding subunit DdpD [Inorganic ion transport and metabolism]
- ddpC (b1485): putative D,D-dipeptide ABC transporter membrane subunit DdpC [Amino acid transport and metabolism]
- ddpB (b1486): putative D,D-dipeptide ABC transporter membrane subunit DdpB [Amino acid transport and metabolism]
- ddpA (b1487): putative D,D-dipeptide ABC transporter periplasmic binding protein [Amino acid transport and metabolism]
- ddpX (b1488): D-alanyl-D-alanine dipeptidase [Cell wall/membrane/envelope biogenesis]
- dosP (b1489): oxygen-sensing c-di-GMP phosphodiesterase DosP [Signal transduction mechanisms]
- dosC (b1490): diguanylate cyclase DosC [Signal transduction mechanisms]
- yddW (b1491): putative lipoprotein YddW [Function unknown]
- pqqL (b1494): putative zinc peptidase [Function unknown]
- yddB (b1495): putative TonB-dependent receptor [Inorganic ion transport and metabolism]
- yddA (b1496): ABC transporter family protein YddA [Inorganic ion transport and metabolism]
- ydeN (b1498): putative sulfatase [Inorganic ion transport and metabolism]
- yqhD (b3011): NADPH-dependent aldehyde reductase YqhD [Energy production and conversion]
- rbsB (b3751): ribose ABC transporter periplasmic binding protein [Carbohydrate transport and metabolism]
- rbsK (b3752): ribokinase [Nucleotide transport and metabolism]
- deoC (b4381): deoxyribose-phosphate aldolase [Nucleotide transport and metabolism]
- deoA (b4382): thymidine phosphorylase [Nucleotide transport and metabolism]
- hokB (b4428): toxin HokB [Function unknown]
- ydbA (b4492): putative outer membrane protein, N-terminal fragment [Intracellular trafficking, secretion, and vesicular transport]
- gapC (b4493): glyceraldehyde-3-phosphate dehydrogenase [Carbohydrate transport and metabolism]
- ydbJ (b4529): DUF333 domain-containing protein YdbJ [Function unknown]
- hicA (b4532): toxin of the HicA-HicB toxin-antitoxin system [Translation, ribosomal structure and biogenesis]
- lomR (b4570): Rac prophage; protein LomR_1 [Cell wall/membrane/envelope biogenesis]
- ynaL (b4743): protein YnaL

Function: Unknown
Category: Uncharacterized
